# protein histidine phosphatase activity

Organism: Mus musculus
Source: Gene Ontology annotations
Aspect: molecular function
Evidence codes: IBA biological aspect of ancestor; IEA electronic annotation; ISO sequence orthology

Catalysis of the reaction: protein histidine phosphate + H2O = protein histidine + phosphate.

Genes annotated directly (1):
- Phpt1 (phosphohistidine phosphatase 1): enables, IEA; IBA; ISO

Identifier: GO:0101006
Parent terms: is a phosphoprotein phosphatase activity; is a hydrolase activity, acting on phosphorus-nitrogen bonds
